# PGRMC1

Organism: Homo sapiens
Source: miEAA, NPInter mature

microRNAs (105):
hsa-miR-449b-3p hsa-miR-509-3p hsa-miR-3132 hsa-miR-181a-2-3p hsa-miR-2277-3p hsa-miR-139-3p hsa-miR-518a-3p hsa-miR-1264 hsa-miR-524-3p hsa-miR-3065-3p hsa-miR-10a-3p hsa-miR-936 hsa-miR-124-3p hsa-miR-1208 hsa-miR-203a-3p hsa-miR-581 hsa-miR-668-3p hsa-miR-485-3p hsa-miR-141-3p hsa-miR-934 hsa-miR-548a-3p hsa-miR-98-5p hsa-miR-138-1-3p hsa-miR-19b-2-5p hsa-miR-196a-3p
hsa-miR-202-3p hsa-miR-4275 hsa-miR-424-3p hsa-miR-300 hsa-miR-758-3p hsa-miR-4255 hsa-miR-1323 hsa-miR-577 hsa-miR-548f-3p hsa-miR-25-3p hsa-miR-126-3p hsa-miR-3167 hsa-miR-507 hsa-miR-302c-3p hsa-miR-3121-3p hsa-miR-19b-1-5p hsa-miR-509-3-5p hsa-miR-125b-2-3p hsa-miR-605-5p hsa-miR-1206 hsa-miR-568 hsa-miR-196b-3p hsa-miR-200a-3p hsa-miR-597-5p hsa-miR-1283
hsa-miR-590-3p hsa-miR-527 hsa-miR-129-2-3p hsa-miR-548p hsa-miR-3185 hsa-miR-557 hsa-miR-19a-3p hsa-miR-3148 hsa-miR-16-1-3p hsa-miR-455-3p hsa-miR-17-3p hsa-miR-381-3p hsa-miR-2052 hsa-miR-4500 hsa-miR-3130-3p hsa-miR-4458 hsa-miR-1276 hsa-miR-1245a hsa-miR-2053 hsa-miR-548o-3p hsa-miR-216a-3p hsa-miR-297 hsa-miR-551b-3p hsa-miR-1229-3p hsa-miR-548x-3p
hsa-miR-497-3p hsa-miR-130b-3p hsa-miR-1243 hsa-miR-7-2-3p hsa-miR-586 hsa-miR-450b-3p hsa-miR-759 hsa-miR-7-1-3p hsa-miR-548e-3p hsa-miR-548d-3p hsa-miR-323a-3p hsa-miR-520d-3p hsa-miR-592 hsa-miR-513b-5p hsa-miR-142-3p hsa-miR-569 hsa-miR-4305 hsa-miR-603 hsa-miR-609 hsa-miR-502-3p hsa-miR-4257 hsa-miR-34c-3p hsa-miR-140-3p hsa-miR-144-3p hsa-miR-548g-3p
hsa-miR-2115-3p hsa-miR-877-3p hsa-miR-486-3p hsa-miR-1301-3p hsa-miR-4263
